Organism: Arabidopsis thaliana
Source: miEAA, miRBase Seed family mature

microRNAs (1):
- ath-miR5631

microRNA set: GGCAGGA
